Organism: Rattus norvegicus
Source: Rat Genome Database disease ontology annotations
Evidence codes: IEP expression pattern; IMP mutant phenotype

Genes annotated directly (3):
- Nherf1 (NHERF family PDZ scaffold protein 1): treatment, IEP PMID:23402556
- Prkg2 (protein kinase cGMP-dependent 2): treatment, IEP PMID:23402556
- Slc9a3 (solute carrier family 9 member A3): treatment, IEP PMID:23402556; IMP PMID:24622516

Disease: malignant renovascular hypertension
Identifier: DOID:13730
Parent terms: is a malignant hypertensive renal disease; is a malignant secondary hypertension
